# ABC-type fatty-acyl-CoA transporter activity

Organism: Macaca mulatta
Source: Gene Ontology annotations
Aspect: molecular function
Evidence codes: IEA electronic annotation

Catalysis of the reaction ATP + H2O + fatty acyl CoA(Side 1) = ADP + phosphate + fatty acyl CoA(Side 2). A fatty acyl CoA group is any acyl group derived from a fatty acid with a coenzyme A group attached to it.

Genes annotated directly (1):
- ABCD1 (ATP binding cassette subfamily D member 1): enables, IEA

Identifier: GO:0015607
Synonyms: ABC-type fatty-acyl-CoA transporter
Parent terms: is a organophosphate ester transmembrane transporter activity; is a nucleobase-containing compound transmembrane transporter activity; is a ATPase-coupled lipid transmembrane transporter activity; is a ABC-type transporter activity; is a sulfur compound transmembrane transporter activity
